Familial cerebral saccular aneurysm ORPHA:231160
Homo sapiens, Enrichr library Orphanet Augmented 2021

Set type: genes associated with a disease
Resource: http://www.orphadata.org/

Genes (105):
ABI3BP, ACTA2, ACVRL1, ADAMTS2, ADAMTS5, ADGRA2, ADGRL4, AEBP1, ANGPTL2, ANGPTL6, AQP1, BGN, C1QTNF1, C1QTNF5, C1R, C1S, CAVIN3, CCN4, CD248, CDH5, CFH, CLEC14A, CLEC3B, COL15A1, COL1A1,
COL1A2, COL3A1, COL4A1, COL5A1, COL5A2, COL5A3, COL6A1, COL6A2, COL6A3, COPZ2, COX7A1, CSF1, CTSK, CYBRD1, DAB2, DCN, DDR2, DPT, ECM1, ECSCR, EFEMP2, EMILIN1, EMP1, ENG, EPAS1,
FAM180A, FAP, FBLN2, FBLN5, FBN1, FIBIN, FMOD, FNDC1, HEG1, HIC1, HSPB6, HSPB7, HSPG2, HTRA3, IGFBP4, IGFBP7, IL1R1, ISLR, ITGA1, ITGBL1, LAMA2, LAMA4, LIMS2, LRRC32, LTBP2,
LUM, MEDAG, MFAP4, MMP14, MMP2, MRGPRF, MXRA8, NID2, NNMT, PCOLCE, PDGFRA, PDGFRB, PLAC9, PODN, POSTN, PRRX1, RCN3, ROBO4, SLC12A4, SPARC, SRPX2, SSC5D, SYNPO, TAGLN, TEK,
TGFBR3, THBS2, THSD1, TNS2, VCAM1
